MRPL44
Homo sapiens, miEAA, NPInter mature

microRNAs (5):
hsa-miR-3155a, hsa-miR-767-3p, hsa-miR-513c-5p, hsa-miR-514b-3p, hsa-miR-760
